# abolished protein localization to nucleus during hypoxia

Organism: Schizosaccharomyces pombe
Source: PomBase single-locus phenotype annotations

A cell phenotype observed in the vegetative growth phase of the life cycle in which the localization of a protein to the nucleus is abolished during hypoxic stress.

Genes whose perturbation gives this phenotype (1):
- nro1 (protein Nro1): nro1delta (deletion, microscopy) PMID:21481773

Identifier: FYPO:0008206
Parent terms: is a abolished protein localization to nucleus during vegetative growth
